Gene list: delamination
Species: Homo sapiens
Database: Harmonizome dataset GO Biological Process Annotations 2025
Link: http://amigo.geneontology.org/amigo/term/GO:0060232
Set type: biological process
Association: gene-biological process associations from curated gene annotations
Measurement: association by literature curation

Genes (7):
- TRPV4 (transient receptor potential cation channel subfamily V member 4)
- YTHDF2 (YTH N6-methyladenosine RNA binding protein F2)
- CDSN (corneodesmosin)
- ABCA12 (ATP binding cassette subfamily A member 12)
- AKNA (AT-hook transcription factor)
- SPI1 (Spi-1 proto-oncogene)
- METTL3 (methyltransferase 3, N6-adenosine-methyltransferase complex catalytic subunit)
